# ACVR1B (activin A receptor type 1B)

Organism: Homo sapiens
Source: KEA3, ARCHS4.coexp library
Content: genes co-expressed with the kinase across public RNA-seq samples

Co-expressed genes (300):
ABL1, ABR, ACAP3, ADAM11, ADCY1, ADCY6, ADD1, ADGRB2, ADGRL1, AFDN, AGAP1, AGAP3, AKT1, ANKRD52, AP2B1, AP3D1, APH1A, APLP2, APP, ARF3, ARHGAP32, ARHGAP35, ARHGAP39, ARHGEF10L, ARHGEF11,
ARL8A, ASPNAT, ATN1, ATP13A2, ATP1A1, ATP1A3, ATP2A2, ATP9A, ATRN, ATXN7L3, B4GALNT4, B4GALT5, BAG6, BAHD1, BASP1, BCL2L2, BLTP2, BRPF3, BRSK1, BRSK2, BTBD2, CACNA1H, CACNG7, CADM3, CADM4,
CADPS, CALM3, CAMKK2, CAMSAP1, CAMSAP3, CANT1, CAPNS1, CDC42BPB, CELF3, CELSR2, CENPB, CEP170B, CERS6, CHGA, CHMP4B, CLIP3, CLPTM1, CLSTN1, CLSTN3, CLUH, CMIP, CMTM4, CNOT12, CTIF, CTNND1,
DAB2IP, DCTN1, DDR1, DGCR2, DIRAS1, DLG3, DLG4, DNAJB2, DNAJC5, DNM1, DPYSL3, DUSP8, DVL1, DVL3, DYNLL2, EEF1A2, EPB41L1, FAM131B, FAM168A, FAM168B, FAM219A, FBRSL1, FBXL19, GANAB, GDI1,
GIT1, GLYR1, GNA11, GNAO1, GNAS, GNB1, GNB2, GOLGA2P7, GOLM1, GPR107, GPRIN1, GRINA, GSK3A, GSK3B, GTF2IP4, GTF3C1, HDLBP, HNRNPUL2, HNRNPUL2-BSCL2, HS6ST1, IGSF3, IQSEC2, ITPK1, KBTBD11, KCNQ2,
KCTD2, KDM5C, KIF1A, KIF3C, KLC2, KMT2B, KNDC1, KPNA7, KRT43P, LAMP1, LARP1, LLGL1, LMTK2, LMTK3, LRP3, LSM14B, LSS, LYNX1, MAPK8IP1, MAPK8IP2, MAPK8IP3, MAPRE3, MAPT, MARK2, MAST2,
MAZ, MEGF8, MGAT3, MGAT4B, MGAT5, MGAT5B, MINK1, MLEC, MLLT1, MMP15, MTA1, MTCL2, MTSS2, MYH14, MYO1D, NACC1, NCS1, NDRG4, NECTIN1, NECTIN2, NEO1, NEURL4, NFE2L1, NGEF, NHSL3,
NISCH, NLGN2, NLRP13, NLRP4, NLRP9, NRXN2, NSG2, NUMA1, NYAP1, OCRL, PACS2, PAFAH1B1, PBX2, PCDH1, PDZD4, PEX5, PHF2, PI4KA, PIANP, PIK3R2, PIP4K2B, PIP5K1C, PITPNM1, PKD1, PLCG1,
PLEKHA6, PLEKHM2, PLXNB1, PLXNB2, PPFIA3, PPP1R26, PPP1R9B, PPP2R2C, PPP3R1, PRKACA, PRR12, PRR15, PRRC2A, PRRC2B, PTMS, PTPA, PTPN23, PTPRF, PTPRU, RAB11FIP3, RAB15, RAB3A, RAB5B, RAB6B, RAD23B,
RAPGEFL1, REPIN1, RERE, REXO1L11P, RIMS3, RIMS4, RNF187, RPL3P6, RUSC2, RXRA, SBF1, SCAF1, SCAMP5, SCARB2, SEC16A, SEPTIN3, SEZ6L2, SGSM2, SH3BP5L, SIRPA, SKI, SLC22A23, SLC25A23, SLC6A8, SLC8A2,
SMG5, SNX12, SPTAN1, SPTBN2, SRC, SREBF2, SRRM2, SSBP3, ST14, STMN3, STRN4, SV2A, SYN1, SYNGAP1, SYP, SYT7, TAOK2, TCF20, TEF, THRA, TLE5, TMEM132A, TMEM151B, TMEM63B, TNPO2,
TOM1L2, TPRN, TRAK1, TUBB7P, TUBB8B, TUBBP5, U2AF2, UBA1, UBFD1, UBQLN1, ULK1, UNC5A, UPF1, VAV2, VSTM2L, WDR82, WDTC1, WNK2, YWHAG, ZBTB7B, ZC3H7B, ZMIZ1, ZMIZ2, ZNF316, ZNF664
